Curated Gene Ontology annotations of one organism
Evidence codes: ISS sequence or structural similarity

chitin-based cuticle sclerotization (biological process, GO:0007593)
- burs124 (Bursicon): involved in, ISS

cuticle pigmentation (biological process, GO:0048067)
- burs124: involved in, ISS

extracellular region (cellular component, GO:0005576)
- burs124: located in, ISS

acetylcholinesterase activity (molecular function, GO:0003990)
- ACE-1 (Acetylcholinesterase): enables, ISS

hormone activity (molecular function, GO:0005179)
- burs124: enables, ISS

Organism: Culex pipiens pipiens
